Organism: Macaca mulatta
Source: Gene Ontology annotations
Aspect: molecular function
Evidence codes: IBA biological aspect of ancestor; IEA electronic annotation

Genes annotated directly (4):
- E2F6 (E2F transcription factor 6): contributes to, IEA | enables, IEA
- MAX (MYC associated factor X): contributes to, IEA
- MXD3 (MAX dimerization protein 3): contributes to, IEA
- MXI1 (MAX interactor 1, dimerization protein): contributes to, IEA

Genes annotated directly: enables, IBA; IEA (16):
- PPARD (peroxisome proliferator activated receptor delta)
- SNAI1 (snail family transcriptional repressor 1)
- KCNIP3 (potassium voltage-gated channel interacting protein 3)
- TGIF1 (TGFB induced factor homeobox 1)
- ZC3H8 (zinc finger CCCH-type containing 8)
- ZBTB5 (zinc finger and BTB domain containing 5)
- HESX1 (HESX homeobox 1)
- ZBTB46 (zinc finger and BTB domain containing 46)
- PPARA (peroxisome proliferator activated receptor alpha)
- ZBTB14 (zinc finger and BTB domain containing 14)
- ZBTB2 (zinc finger and BTB domain containing 2)
- REST (RE1 silencing transcription factor)
- INSM1 (INSM transcriptional repressor 1)
- ZGPAT (zinc finger CCCH-type and G-patch domain containing)
- ZBED2 (zinc finger BED-type containing 2)
- ZBTB16 (zinc finger and BTB domain containing 16)

Genes annotated directly: enables, IEA (208):
A0A1D5Q2R6 A0A1D5QGN1 ARX ASCL1 ASCL2 ASCL3 ASCL4 ASCL5 ATF3 BACH1 BACH2 BATF3 BCL11A BHLHE41 CC2D1A CC2D1B CDX2 CREB3L1 CREM CTCF CUX2 DACH1 DEAF1 DLX4 DMBX1
E2F7 E2F8 E4F1 ELK3 EN1 ERF ESRRA ESX1 ETS2 ETV3 ETV6 FEZF1 FEZF2 FOXD3 FOXK1 FOXK2 FOXO3 FOXP1 FOXQ1 FOXR1 FOXS1 GATA3 GFI1 GLIS1 GLIS2
GSC GTF2IRD1 GZF1 HAND1 HELT HES1 HES5 HES6 HEY1 HEY2 HEYL HHEX HIC1 HINFP HIVEP1 HMX1 HOXA2 HOXB13 HOXB8 HOXD9 HSF1 IKZF5 IRF3 IRF8 IRX1
IRX2 IRX3 ISX JUN KLF12 KLF16 KLF8 LOC106993074 LOC693611 LOC695478 LOC698907 LOC720434 LOC721315 MAFK MLX MLXIPL MNT MSC MSX1 MXD1 MYC MYPOP NACC2 NEUROG3 NFATC2
NFATC3 NFATC4 NFE2L3 NFIL3 NFKB1 NFX1 NKX3-2 NKX6-2 NKX6-3 NR1D1 NR1D2 NR2C1 NR2E1 NR2F1 NR2F2 NR2F6 NR3C1 OTP OVOL1 OVOL2 PAX4 PAX6 POU4F1 POU4F2 POU6F1
PRDM1 PRDM12 PRDM16 PRDM2 PRDM5 PROX1 PROX2 PRRX1 PURB RELA RORC SAMD7 SATB1 SCRT1 SKI SKIL SMAD5 SNAI2 SNAI3 SOX13 SOX30 SP2 SP3 SP5 SPI1
SREBF2 TBX15 TBX2 TBX21 TBX3 TCF21 TCF3 TCF7L2 TCFL5 TFAP2C TFEC THAP1 THAP11 TP53 TRPS1 VAX1 VAX2 VSX2 YY1 ZBTB18 ZBTB21 ZBTB32 ZBTB4 ZBTB7A ZBTB8A
ZEB1 ZEB2 ZFHX3 ZFP90 ZKSCAN3 ZNF140 ZNF148 ZNF175 ZNF202 ZNF205 ZNF217 ZNF219 ZNF221 ZNF224 ZNF225 ZNF239 ZNF254 ZNF263 ZNF281 ZNF350 ZNF354C ZNF485 ZNF512B ZNF530 ZNF536
ZNF558 ZNF589 ZNF652 ZNF668 ZNF692 ZNF750 ZNF76 ZNF800

Genes annotated directly: enables, IBA (32):
- ZBTB12 (zinc finger and BTB domain containing 12)
- ZNF510 (zinc finger protein 510)
- AEBP1 (AE binding protein 1)
- ZBTB25 (zinc finger and BTB domain containing 25)
- ZBTB33 (zinc finger and BTB domain containing 33)
- F6YI58
- ZBTB17 (zinc finger and BTB domain containing 17)
- ZBTB39 (zinc finger and BTB domain containing 39)
- ZBTB45 (zinc finger and BTB domain containing 45)
- BCL6B (BCL6B transcription repressor)
- ZC3H6 (zinc finger CCCH-type containing 6)
- LOC114669762
- ZC3H4 (zinc finger CCCH-type containing 4)
- KRABD4 (KRAB domain containing 4)
- ZBTB20 (zinc finger and BTB domain containing 20)
- ZBTB37 (zinc finger and BTB domain containing 37)
- ZNF337 (zinc finger protein 337)
- PATZ1 (POZ/BTB and AT hook containing zinc finger 1)
- ZBTB6 (zinc finger and BTB domain containing 6)
- ZBTB49 (zinc finger and BTB domain containing 49)
- TGIF2LX (TGFB induced factor homeobox 2 like X-linked)
- ZBTB35 (zinc finger and BTB domain containing 35)
- ZBTB26 (zinc finger and BTB domain containing 26)
- LOC720024 (uncharacterized LOC720024)
- ZBTB34 (zinc finger and BTB domain containing 34)
- ZNF572 (zinc finger protein 572)
- ZNF648 (zinc finger protein 648)
- PPARG (peroxisome proliferator activated receptor gamma)
- INSM2 (INSM transcriptional repressor 2)
- ZBTB10 (zinc finger and BTB domain containing 10)
- TGIF2 (TGFB induced factor homeobox 2)
- HIC2 (HIC ZBTB transcriptional repressor 2)

Genes annotated directly: enables, IEA; IBA (4):
- BCL6 (BCL6 transcription repressor)
- FOXP2 (forkhead box P2)
- FOXP3 (forkhead box P3)
- FOXP4 (forkhead box P4)

GO term: DNA-binding transcription repressor activity, RNA polymerase II-specific
A DNA-binding transcription factor activity that represses or decreases the transcription of specific gene sets transcribed by RNA polymerase II.
Identifier: GO:0001227
Synonyms: RNA polymerase II transcription regulatory region sequence-specific DNA binding transcription factor activity involved in negative regulation of transcription; transcriptional repressor activity, RNA polymerase II transcription regulatory region sequence-specific DNA binding
Parent terms: is a DNA-binding transcription factor activity, RNA polymerase II-specific; is a DNA-binding transcription repressor activity
